Organism: Gallus gallus
Source: miEAA, miRBase Chromosomes mature

microRNAs (2):
- gga-miR-6566-3p
- gga-miR-6566-5p

microRNA set: AADN04000838.1
